Organism: Drosophila melanogaster
Source: FlyEnrichr library GO Cellular Component 2018
Set type: genes annotated to a Gene Ontology cellular component

Genes (14):
- Ir75a (Ionotropic receptor 75a)
- Ir84a (Ionotropic receptor 84a)
- Ir64a (Ionotropic receptor 64a)
- Ir76b (Ionotropic receptor 76b)
- ATP8B (ATPase 8B)
- Girdin (girdin)
- Or67d (Odorant receptor 67d)
- Sac1 (Sac1 phosphatase)
- Ir8a (Ionotropic receptor 8a)
- Or22a (Odorant receptor 22a)
- stum (stumble)
- DCX-EMAP (Doublecortin-domain-containing echinoderm-microtubule-associated protein)
- Ir25a (Ionotropic receptor 25a)
- Ir76a (Ionotropic receptor 76a)

Gene set: sensory dendrite (GO:0071683)
